# BIOCARTA_AKT_PATHWAY

Organism: Mus musculus
Source: MSigDB 2026.2.Mm, BioCarta pathways

AKT Signaling Pathway. Many cell-surface receptors induce production of second messengers like PIP3, phosphatidylinositol 3,4,5-trisphosphate, that convey signals to the cytoplasm from the cell surface. PIP3 signals activates the kinase PDK1, 3-phosphoinositide-dependent protein kinase-1, which in turn activates the kinase AKT, also known as protein kinase B. Proteins phosphorylated by activated AKT promote cell survival. Phosphorylation of Ikappa-B kinase leads to activation of the transcription factor NF-kB to oppose apoptosis. Bad is a protein in the Bcl-2 gene family that opposes Bcl-2 to induce apoptosis. Phosphorylation of Bad by AKT blocks anti-apoptotic activity to promote cell survival. Similarly, phosphorylation of the protease caspase 9 or forkhead transcription factors by AKT block the induction of apoptosis by these factors. AKT promotes cell survival and opposes apoptosis by a variety of routes.

Members (21):
Akt1, Bad, Casp9, Chuk, Fasl, Foxo1, Foxo3, Foxo4, Gh, Ghr, Hsp90aa1, Ikbkb, Ikbkg, Nfkb1, Nfkbia, Pdpk1, Pik3ca, Pik3r1, Ppp2ca, Rela, Ywhah
